Organism: Rattus norvegicus
Source: Alliance of Genome Resources disease annotations
Evidence codes: IEA electronic annotation

Associated genes (1):
- Dtnbp1 (dystrobrevin binding protein 1): implicated via orthology, IEA based on DTNBP1 (Hsa), Dtnbp1 (Mmu)

Disease: Hermansky-Pudlak syndrome 7
A Hermansky-Pudlak syndrome that has material basis in homozygous mutation in the DTNBP1 gene on chromosome 6p22.3.
Identifier: DOID:0060545
Synonyms: DTNBP1-RELATED CONDITION; HPS7
Parent terms: is a Hermansky-Pudlak syndrome
